positive regulation of pseudohyphal growth by positive regulation of transcription from RNA polymerase II promoter (GO:1900461)
Mus musculus, miEAA, GO Annotations indirect mature

microRNAs (3):
- mmu-miR-124-3p
- mmu-miR-1a-3p
- mmu-miR-206-3p
